MPO Gene-Phenotype Associations
Organism: Mus musculus (genes given as human orthologs)
Source: Harmonizome
observed phenotypes of transgenic mice collected from mouse phenotyping studies

GABRB3 (abnormal cerebellum vermis lobule iv morphology; The culmen lobule (lobules IV/V) is a single structure in humans, but it is divided by the intraculminate fissure in many rodents. In some mouse strains such as SLJ/J, the intraculminate fissure is absent, in some strains such as DBA/2J it is present, and other strains (C57BL/10J and BALB/cJ) exhibit considerable variablility (PMID: 1953602). (Mammalian Phenotype Ontology, MP_0009991))
CRPPA (abnormal spinal cord commissure morphology; any structural anomaly of any of the nerve fiber tracts that span the midline of the spinal cord (Mammalian Phenotype Ontology, MP_0009694))
FOXC2, GDF6, HOXA1, MSX1, TBX1 (small malleus; reduced size of the largest of the three auditory ossicles, which resembles a club or hammer (Mammalian Phenotype Ontology, MP_0008372))
FAH, FAS, FASLG, TLR4, TRIM27 (decreased hepatocyte apoptosis; reduction in the number of hepatocytes undergoing programmed cell death (Mammalian Phenotype Ontology, MP_0008891))
AR, CDKN1A, GHR, KISS1R, PSAP, UBE3A (decreased prostate gland weight; reduction in the average weight of the gland in males that secretes part of the seminiferous fluid (Mammalian Phenotype Ontology, MP_0004962))
CHRD, RUNX2, WNT9A (hyoid bone hypoplasia; underdevelopment of the hyoid bone, usually due to a deficiency in the number of cells (Mammalian Phenotype Ontology, MP_0009899))
FOXN1, PMEL (reduced hair shaft melanin granule number; the number of pigment polymers in the hair shaft is less than normal (Mammalian Phenotype Ontology, MP_0008732))
HHAT, TP63 (absent tooth primordium; missing the cells that will give rise to teeth (Mammalian Phenotype Ontology, MP_0000117))
ABCG5, ABCG8 (increased plant sterol level)
AIRE, TNF (abnormal t-helper 17 cell physiology; any functional anomaly of a CD4-positive, alpha-beta T cell with the phenotype RORgamma-t-positive that produces IL-17 (Mammalian Phenotype Ontology, MP_0010222))
CAV1, CBY1, HCK, LAMC2, SELENON, WWTR1 (abnormal lung elastance; anomaly in the ability of the lung to recoil toward its resting dimensions upon removal of pressure without disruption, usually expressed as the unit volume of change in the lung per unit of decreased pressure change; the reciprocal of compliance (Mammalian Phenotype Ontology, MP_0011043))
ETV1, ETV4 (abnormal pacinian corpuscle morphology; any structural anomaly of any of the rapidly adapting mechanoreceptors found in subcutaneous tissue beneath both hairy and glabrous skin, and which normally contain an afferent nerve fiber surrounded by a capsule with multiple concentric layers; trasmit signals generated by vibrations when grasping an object (Mammalian Phenotype Ontology, MP_0000988))
FGFR3, PRRX1 (long limbs; increased average length of the extremities (Mammalian Phenotype Ontology, MP_0000548))
COL1A1, CTSV, DMP1, DSPP, FAM20C, MAP3K11 (abnormal pulp cavity morphology; any structural anomaly of the central hollow space of a tooth (Mammalian Phenotype Ontology, MP_0002819))
DCK, PTPN22, RASGRP1 (increased effector memory cd4-positive, alpha-beta t cell number; increased number of CD4-positive, alpha-beta memory T cells with the phenotype CCR7-negative, CD127-positive, CD45RO-positive, and CD25-negative (Mammalian Phenotype Ontology, MP_0010844))
NACA (decreased osteoid thickness; reduction in the width of the layer of newly formed organic bone matrix secreted by osteoblasts (Mammalian Phenotype Ontology, MP_0010930))
ARID5A, BATF, CD274, CD5 (decreased t-helper 17 cell number; reduced number of CD4-positive, alpha-beta T cells with the phenotype RORgamma-t-positive that produces IL-17 (Mammalian Phenotype Ontology, MP_0010220))
CRIM1 (decreased renal glomerulus basement membrane thickness; reduced width of the layer of extracellular matrix that lies between the endothelium of the glomerular capillaries and the podocytes of the inner or visceral layer of the Bowman capsule (Mammalian Phenotype Ontology, MP_0011859))
FEM1B, FGFR2, HOXA13, NKX3-1 (decreased prostate gland duct number; fewer than normal minute canals that pass the prostatic secretions to the urethra (Mammalian Phenotype Ontology, MP_0000666))
BHLHA15, EIF2AK3, PDX1, SERPINI2, UBR1 (exocrine pancreatic insufficiency)
ABCA12, CD44, CERS3, DGAT2, ELOVL1, RARG (abnormal epidermal lamellar body morphology; any structural anomaly of a membrane-bounded organelle present in the epidermis, specialized for the storage and secretion of various substances (such as glycoproteins and acid phosphates), and which are arranged in the form of tightly packed, concentric, membrane sheets or lamellae (Mammalian Phenotype Ontology, MP_0009608))
PRCP (abnormal femoral fat pad morphology; any structural anomaly of the encapsulated adipose tissue associated with the femur (Mammalian Phenotype Ontology, MP_0008905))
ALPL, FEN1, GATA1, IFNG, RASA3 (pale spleen; spleen lacks normal reddish coloration; often occurs with a bloodless or reduced vasculature condition (Mammalian Phenotype Ontology, MP_0009246))
CD22, ICOS, IGHG1, REL (abnormal memory b cell number; anomaly in the number of distinctly differentiated long-lived B cells that are readily activated upon reencounter of an antigenic determinant; memory B cells differentiate from antigen-activated B cells which have been selected for expression of higher affinity immunoglobulin (Mammalian Phenotype Ontology, MP_0008093))
CC2D2A, CCDC39, CFC1, DNAH11, DNAH5 (superior-inferior ventricles; an abnormality in which the heart ventricles are in a superior-inferior relationship due to abnormal displacement of the ventricular mass along the horizontal plane of its long axis; this frequently occurs together with criss-cross atrio-ventricular relationships (Mammalian Phenotype Ontology, MP_0011254))
ID3, PNP, RC3H1, SCARF1, TNIP1 (increased t follicular helper cell number; greater number of the CD4-positive, CXCR5-positive, CCR7-negative alpha-beta T cells located in follicles of secondary lymph nodes that expresses high levels of BCL-6, ICOS and PD1 and stimulate follicular B cells to undergo class-switching and antibody production (Mammalian Phenotype Ontology, MP_0010186))
BCL11B, COL2A1, FGFR1, FGFRL1, IFT27 (midface hypoplasia; Posterior positions and/or vertical shortening of the infraorbital and perialar regions, or increased concavity of the face and/or reduced nasolabial angle. (Human Phenotype Ontology, HP_0011800))
INVS (atrial situs inversus; Mirror image atrial arrangement, with morphologic right atrium on the left hand side and morphologic left atrium on the right hand side. (Human Phenotype Ontology, HP_0011538))
GABRB3, MID1 (abnormal cerebellum vermis lobule iii morphology; The central lobule (lobules II/III) is a single structure in humans, but it is divided by the posterior superior fissure in rodents. (Mammalian Phenotype Ontology, MP_0009990))
HOXA1, PAX2 (absent cochlear nerve; absence of the part of the vestibulocochlear nerve [CN VIII] that is peripheral to the cochlear root (Mammalian Phenotype Ontology, MP_0004717))
